Gene set: neuropeptide receptor activity (GO:0008188)
Species: Drosophila melanogaster
Database: FlyEnrichr library GO Molecular Function 2018
Set type: genes annotated to a Gene Ontology molecular function

Genes (44):
CrzR Proc-R AstC-R2 Pdfr Dh44-R1 NPFR TkR86C CG13229 CCAP-R CG13575 sNPF-R CG32547 CCHa1-R hec Lgr3 RYa-R MsR2 CG33639 CG13995 CCKLR-17D1 TrissinR AstA-R1 Dh31-R Lgr1 AkhR
PK2-R2 SIFaR CCKLR-17D3 Lkr Dh44-R2 AstC-R1 CG30340 CNMaR CCHa2-R rk FMRFaR MsR1 AstA-R2 ETHR TkR99D PK2-R1 CapaR PK1-R Lgr4
